Organism: Danio rerio
Source: Gene Ontology annotations
Aspect: biological process
Evidence codes: IBA biological aspect of ancestor

Genes annotated directly (1):
- cltrn: involved in, IBA

Further genes annotated to more specific terms (1):
- slc17a8 (solute carrier family 17 member 8)

GO term: positive regulation of amino acid transport
Any process that activates, maintains or increases the frequency, rate or extent of the directed movement of amino acids into, out of or within a cell, or between cells, by means of some agent such as a transporter or pore.
Identifier: GO:0051957
Synonyms: positive regulation of amino acid transmembrane transport; up regulation of amino acid transport; up-regulation of amino acid transport; upregulation of amino acid transport
Parent terms: is a positive regulation of amine transport; is a regulation of amino acid transport
Regulates: positively regulates amino acid transport
Child terms with annotated genes: positive regulation of L-glutamate import across plasma membrane (1)
